Disease: Hyperproinsulinemia
Species: Homo sapiens
Database: DisGeNET, all sources
UMLS: C0342283
Class: Disease or Syndrome

Score 0.3 or more (1):
INS

Score 0.1 to 0.3 (1):
INS-IGF2

Score below 0.1, mostly text-mined (4):
- CPE (carboxypeptidase E)
- EIF4G1 (eukaryotic translation initiation factor 4 gamma 1)
- OGT (O-linked N-acetylglucosamine (GlcNAc) transferase)
- NEUROG3 (neurogenin 3)
